Relations of Homo sapiens NLRP8 in curated interaction databases, through Pathway Commons

NLRP8 interacts with DNAJB4 (BioGRID) [PMID 33961781]; DNAJB5 (BioGRID) [PMID 33961781].